Organism: Drosophila melanogaster
Source: Alliance of Genome Resources disease annotations
Evidence codes: IEA electronic annotation

Associated genes (1):
- RhoGDI (RhoGDI): implicated via orthology, IEA based on ARHGDIA (Hsa)

Disease: nephrotic syndrome type 8
A familial nephrotic syndrome characterized by neonatal or early childhood onset steroid resistant renal disease that has material basis in homozygous or compound heterozygous mutation in the ARHGDIA gene on chromosome 17q25.
Identifier: DOID:0080389
Synonyms: ARHGDIA-RELATED CONDITION; NPHS8
Parent terms: is a autosomal recessive disease; is a familial nephrotic syndrome
